# HBP1 (HMG-box transcription factor 1)

Organism: Homo sapiens
Source: ChEA3, ARCHS4 co-expression library
Content: the 300 genes whose expression follows the factor's most closely across public RNA-seq samples

Co-expressed genes (300):
TNFAIP6, KMO, CCRL2, ISG20, IL36G, B2M, SERPINB2, AQP9, DNAJB9, CXCL8, TNFAIP8, OSER1, ADORA2A, CXCL3, PRELID2P1, CYTIP, HNRNPAB, CD48, RNF13, CD53, LMNB2, HLA-E, DAZAP2, BCL2A1, COQ10B,
NSMAF, ADA, SSRP1, SAMSN1, KPNB1, LARP1, CLEC4E, U2AF2, NACC1, P2RX4, PRPF19, CLEC2B, TRIM28, PCNPP3, YPEL5, SMARCA4, SFR1, FCAR, ILF3, RHOH, GIMAP5, CLEC12A, NR3C1, BTG1, EIF4G1,
ARL8B, CCL3L1, VARS1, INCENP, NRIP3, LDAF1, BID, CDC42SE2, DHFR, PLEK, TNPO2, UPP1, TANK, CAD, PRRC2A, IRF1, HDGF, MTA1, SDCBP, PA2G4, PABPN1, YBX1, AP3D1, NINJ1, DAZAP1,
GLIPR1, SLC2A6, RP2, KIFC1, PKMYT1, CTHRC1P1, CMTM6, SERBP1, IFI35, TUBB, FBXL19, CREM, CREBRF, SREBF2, PAICS, MYBBP1A, MAT2B, CLUH, CCL3L3, ATAD3A, WDR5, EMP3, IRF9, IRAK2, SQOR,
CHAF1A, LIPN, TRGV6, NT5DC2, DRAM1, EIF1, HNRNPL, THOP1, TRAF7, HCFC1, TTLL12, GNB1, P2RY10, ARF3, PARP1, RCC2, CDC25A, PDAP1, CMPK2, ANXA5, E2F1, SCRIB, IRF2, ZC3H7B, PSMB9,
ELF1, ARFGAP3, YWHAG, EIF3B, PNRC1, ABI1, HNRNPUL1, TYMS, ALYREF, NELFB, XRN1, FKBP4, EIF3C, GTF2B, ZNF512B, CYLD, NECAP2, LMNB1, MAZ, ZNF598, ZNF267, IL7R, ATN1, ICMT, PSTPIP2,
H3-3B, SOD2, PIK3IP1, PRRC2B, ACLY, FUS, CBX1, SERTAD1, SARAF, RNF149, TSC22D3, TM4SF19-DYNLT2B, CCR7, MYBL2, IFNGR1, NCAPD2, TRIM22, KHDRBS1, B4GALT2, GANAB, STX11, TCOF1, RPS27P16, UBTF, RPSAP50,
ANKRD52, CASP4, PPP1R14B, FSCN1, MCM4, TCF3, DDIT3, CHD4, SNX10, FOXM1, BOP1, GBP2, CDC42BPB, UBC, TOM1, EVI2A, RNF144B, UBE2L6, MLLT1, GCN1, RECQL4, INTS1, PTPRC, CASP1, UBA1,
JPT2, PLSCR1, CARM1, TAP1, AHCY, HNRNPD, H2AX, NSD2, ADGRL1, SLAMF7, RPS17, DUSP10, ARL6IP5, HNRNPA3, BET1, PLAUR, TMEM167B, NLGN2, SRM, CEP55, ZNF622, CLSTN1, KLC2, RSAD2, GTF3C1,
CD58, KYNU, LRRC59, MLEC, RAD23B, TFEC, IGSF6, RIT1, PAIP2, PTMS, SELENOK, PRKCSH, TRDV1, CDCA5, HNRNPU, HSPD1, DYNLL2, RANBP1, IL2RG, PRMT1, ATP6V0B, SAMD1, DDX54, HNRNPUL2, NFKBIA,
CD5, UBE2S, GIMAP4, ENTR1, PILRA, SCAF1, IPO7, RRP1B, POLD1, LAT, CRBN, LONP1, CALM3, TRAP1, UBE2M, CD247, UBQLN4, SLC22A1, AP2B1, DVL1, PYCR1, GIMAP6, TRAT1, TMBIM6, PRPF8,
NCAPG2, NCLN, CRLF3, USP15, CCNDBP1, RRM2, BACH1, PRKDC, TPX2, ZWINT, TREML4, STK17B, WIZ, CD28, PSEN1, PDCD4, RBM7, BAG6, TFDP1, PPIA, CYB5R4, LEPROTL1, LSM4, SRSF1, TUBA1B
